# oligodeoxynucleotide

Organism: Homo sapiens
Source: Harmonizome dataset GeneRIF Biological Term Annotations
Set type: biological term
Association: gene-biological term associations from literature-supported statements describing functions of genes
Measurement: association by literature curation

Genes (10):
- TERF2 (telomeric repeat binding factor 2)
- TERT (telomerase reverse transcriptase)
- DNMT1 (DNA methyltransferase 1)
- CDKN1A (cyclin dependent kinase inhibitor 1A)
- HMGB1 (high mobility group box 1)
- TERC (telomerase RNA component)
- BCL2 (BCL2 apoptosis regulator)
- STAT3 (signal transducer and activator of transcription 3)
- TLR9 (toll like receptor 9)
- ERBB2 (erb-b2 receptor tyrosine kinase 2)
